# myotonic dystrophy type 1

Organism: Saccharomyces cerevisiae S288C
Source: Alliance of Genome Resources disease annotations
Evidence codes: IEA electronic annotation

A myotonic disease that is characterized by progressive muscle wasting and weakness affecting the distal skeletal and smooth muscles of lower legs, hands, neck, and face along with myotonia and cataracts and has material basis in the autosomal dominant inheritance of the DMPK gene containing an expansion of a CTG trinucleotide repeat in the non-coding region.

Associated genes (1):
- ACT1 (actin): implicated via orthology, IEA based on ACTA1 (Hsa)

Identifier: DOID:11722
Synonyms: congenital myotonic dystrophies; congenital myotonic dystrophy; DM; DM1; dystrophia myotonica; dystrophia myotonica 1
Parent terms: is a myotonic disease; is a Nervous System Heredodegenerative Disorders
